# GOBP_VENTRICULAR_SYSTEM_DEVELOPMENT

Organism: Homo sapiens
Source: MSigDB 2026.2.Hs, GO biological process

ventricular system development

Members (9):
AQP1 ATP1B2 C12orf57 CDK6 CENPF KDM2B NUMB NUMBL RAPGEF2

Exact source: GO:0021591
